Pathway: Nebivolol Action Pathway
Species: Mus musculus
Database: SMPDB, Enrichment Map gene sets
Identifier: SMP0000366
Note: members projected from human orthologs

Genes (40):
- Kcna5 (potassium voltage-gated channel, shaker-related subfamily, member 5)
- Kcnd3 (potassium voltage-gated channel, Shal-related family, member 3)
- Cacna2d2 (calcium channel, voltage-dependent, alpha 2/delta subunit 2)
- Ryr2 (ryanodine receptor 2, cardiac)
- Kcnj2 (potassium inwardly-rectifying channel, subfamily J, member 2)
- Atp1b2 (ATPase, Na+/K+ transporting, beta 2 polypeptide)
- Kcnh2 (potassium voltage-gated channel, subfamily H (eag-related), member 2)
- Adrb1 (adrenergic receptor, beta 1)
- Slc8a1 (solute carrier family 8 (sodium/calcium exchanger), member 1)
- Kcnk1 (potassium channel, subfamily K, member 1)
- Dlg1 (discs large MAGUK scaffold protein 1)
- Atp1b1 (ATPase, Na+/K+ transporting, beta 1 polypeptide)
- Atp2a2 (ATPase, Ca++ transporting, cardiac muscle, slow twitch 2)
- Atp1a2 (ATPase, Na+/K+ transporting, alpha 2 polypeptide)
- Tpm2 (tropomyosin 2, beta)
- Cacna1g (calcium channel, voltage-dependent, T type, alpha 1G subunit)
- Atp1a3 (ATPase, Na+/K+ transporting, alpha 3 polypeptide)
- Abcc9 (ATP-binding cassette, sub-family C member 9)
- Cacnb1 (calcium channel, voltage-dependent, beta 1 subunit)
- Kcne2 (potassium voltage-gated channel, Isk-related subfamily, gene 2)
- Scn5a (sodium channel, voltage-gated, type V, alpha)
- Chrm2 (cholinergic receptor, muscarinic 2, cardiac)
- Kcnj8 (potassium inwardly-rectifying channel, subfamily J, member 8)
- Abcc8 (ATP-binding cassette, sub-family C member 8)
- Cacna1c (calcium channel, voltage-dependent, L type, alpha 1C subunit)
- Atp1a1 (ATPase, Na+/K+ transporting, alpha 1 polypeptide)
- Kcnq1 (potassium voltage-gated channel, subfamily Q, member 1)
- Hcn4 (hyperpolarization-activated, cyclic nucleotide-gated K+ 4)
- Sntb2 (syntrophin, basic 2)
- Kcnj5 (potassium inwardly-rectifying channel, subfamily J, member 5)
- Prkaca (protein kinase, cAMP dependent, catalytic, alpha)
- Kcnj4 (potassium inwardly-rectifying channel, subfamily J, member 4)
- Kcnj11 (potassium inwardly rectifying channel, subfamily J, member 11)
- Prkar1a (protein kinase, cAMP dependent regulatory, type I, alpha)
- Snta1 (syntrophin, acidic 1)
- Kcne1 (potassium voltage-gated channel, Isk-related subfamily, member 1)
- Kcnj3 (potassium inwardly-rectifying channel, subfamily J, member 3)
- Cacna1h (calcium channel, voltage-dependent, T type, alpha 1H subunit)
- Sntb1 (syntrophin, basic 1)
- Atp1b3 (ATPase, Na+/K+ transporting, beta 3 polypeptide)
